MCM8 (minichromosome maintenance 8 homologous recombination repair factor)
Homo sapiens, RegNetwork

Targets (3):
- MCM7 (minichromosome maintenance complex component 7)
- MCM6 (minichromosome maintenance complex component 6)
- MCM4 (minichromosome maintenance complex component 4)
